LINC02863
Homo sapiens, Enrichr library lncHUB lncRNA Co-Expression

Set type: genes whose expression correlates most with the named gene across public RNA-seq samples
Resource: https://amp.pharm.mssm.edu/lnchub/

Genes (100):
ADGRE2, AGO3, AGO4, ANKRD36, ANKRD36B, ANKRD44, ARID1B, ARL17A, ARL17B, ARRDC5, ATG16L2, ATP8B4, BIN2, BTBD18, C11orf21, CARD8, CCDC200, CD33, CLEC12A, CNTRL, COL24A1, DENND3, DNAH1, DOCK2, DOCK8,
DOK3, EBLN2, FAM186B, FLT3, FMNL1, GAB3, GAPT, GCNT7, GPR174, HACD4, HELZ, IKZF1, INO80D, INPP5D, IRGM, ITGA4, KMT2A, KMT2D, LINGO3, LRRC37A, LRRC37A2, MACROH2A1, MDM4, MPHOSPH9, MYCBP2,
MYO1F, NCKAP1L, NFE2, NKTR, NPIPB5, NPIPB8, NPIPB9, NUTM2G, OGT, OR2AK2, OR2L5, P2RX1, PAN3, PARVG, PIK3CG, PIKFYVE, PLCB2, PRAM1, RAB37, RASGRP2, RASGRP4, RGL4, RGS18, S100Z, SMG1,
SPDYE1, SPDYE16, SPDYE2, SPDYE21, SPDYE2B, SPDYE5, SPDYE6, SPDYE9, SPN, TET2, TEX52, TMEM71, TMPPE, TNRC6B, TSPAN32, TSSK4, TTC24, USP15, VPS13C, WDFY2, ZMYM6, ZNF169, ZNF207, ZNF808, ZNF852
